Organism: Homo sapiens
Source: miEAA, GO Annotations indirect mature

microRNAs (81):
hsa-miR-367-3p, hsa-miR-507, hsa-miR-548bb-3p, hsa-miR-2681-5p, hsa-miR-3923, hsa-miR-3133, hsa-miR-892a, hsa-miR-92a-3p, hsa-miR-4474-3p, hsa-miR-561-3p, hsa-miR-4715-3p, hsa-miR-4774-5p, hsa-miR-4760-5p, hsa-miR-320c, hsa-miR-3622b-3p, hsa-miR-155-5p, hsa-miR-548d-3p, hsa-let-7b-5p, hsa-miR-3714, hsa-miR-497-5p, hsa-miR-6814-5p, hsa-miR-548z, hsa-miR-320a-3p, hsa-miR-186-5p, hsa-miR-4446-5p,
hsa-miR-3680-3p, hsa-miR-208a-5p, hsa-miR-32-3p, hsa-miR-6765-3p, hsa-miR-8061, hsa-miR-193b-5p, hsa-miR-6511a-5p, hsa-miR-302f, hsa-miR-3622a-3p, hsa-miR-1910-3p, hsa-miR-4708-3p, hsa-miR-619-3p, hsa-miR-218-5p, hsa-miR-32-5p, hsa-miR-133a-3p, hsa-miR-2467-3p, hsa-miR-532-5p, hsa-miR-548h-3p, hsa-miR-15b-5p, hsa-miR-450b-5p, hsa-miR-3140-3p, hsa-miR-6077, hsa-miR-6511b-5p, hsa-miR-124-3p, hsa-miR-18a-5p,
hsa-miR-6838-5p, hsa-miR-424-5p, hsa-miR-6811-5p, hsa-miR-548ac, hsa-miR-7-5p, hsa-miR-4468, hsa-miR-153-5p, hsa-miR-4429, hsa-miR-92b-3p, hsa-miR-545-3p, hsa-miR-557, hsa-miR-490-3p, hsa-miR-25-3p, hsa-miR-4693-5p, hsa-miR-548ah-5p, hsa-miR-208b-5p, hsa-miR-4318, hsa-miR-16-5p, hsa-miR-9-3p, hsa-miR-6809-5p, hsa-miR-320d, hsa-miR-4742-5p, hsa-miR-320b, hsa-miR-15a-5p, hsa-miR-3064-3p,
hsa-miR-363-3p, hsa-miR-5585-3p, hsa-miR-6815-3p, hsa-miR-375-3p, hsa-miR-3609, hsa-miR-195-5p

microRNA set: positive regulation of ERBB signaling pathway (GO:1901186)
